Transcription factor: ZNF154 (zinc finger protein 154)
Species: Homo sapiens
Database: ChEA3 tissue library, colon
Content: genes co-expressed with the factor in samples of this tissue

Co-expressed genes (300):
CCDC180 CH17-472G23.2 ZC3H12B METTL21EP CC2D2B TMC3 LASP1NB SYT16 CCDC200 RP11-15B24.5 PKD2L2 AC002429.5 RP11-52B19.10 ZNF549 RP1-274L7.4 TTC6 POLR1HASP AC005154.7 ZC3H6 LINC00680 INSL6 CTD-2311M21.2 SCN1A HEATR4 ANKRD20A5P
RP11-454P7.3 SERTAD4BP FRRS1L AMZ1 PEX5L ZNF571 CARD14 DNAJB13 SEPTIN14P19 LRRC37BP1 GUSBP2 ERICH3 RP11-167N24.3 CROCCP3 FER1L5 SUZ12P1 ZNF19 RHEX TPTEP1 RP11-526A4.1 GOLGA2P11 BCORP1 CECR7 C2orf92 AC093642.5
LRRC7 BX004987.1 IFT38 ADCY2 TPTE2P2 XKR4 CHFR RP11-480I12.9 ZNF470 AC156455.2 LLNLF-187D8.1 IGSF5 RP5-1063M23.3 PTPRVP RP11-504P24.3 NR2E3 FAM161B SLC47A1 CDH9 SHISAL2A FGF14 XX-CR54.1 ZNF605 ZNF891 SCAND2P
GRM5 BP-2189O9.2 VDAC1P8 MLIP ZNF383 ZC3H10 LRRC37B GNB5 RPL23AP87 ZNF385C ZNF529 RP11-381O7.3 DNM1P51 RP11-726G1.1 PPP2R2B RP11-755J8.1 ANKRD20A17P RP11-586D19.1 TAC4 ZNF442 RP11-113D6.10 GTF2IP7 MAGI2 TPTE2P6 CYP17A1
TUNAR LGALS17A RP11-252A24.2 TCTN2 SLC71A3P LRRC77P NOS2P3 ZNF969P AC010980.2 KRTAP5-11 HMGN2P46 GTF2IP12 TSGA13 RP11-9J18.1 HOMER2 RPS3AP34 GFAP LRIG2 TMEM231 RP11-507M3.1 RP11-177B4.1 RP11-244E17.1 WHAMMP3 RBFOX1 ZNF765
KHDRBS2 ACSM5 GOLGA8R BEAN1 RGS9 KCNB1 RP11-646I6.3 DMAC2L CA5B ZNF813 EEF1DP7 SLC25A45 GPR37L1 CFAP92 C10orf143 BMS1P1 CEP164P1 ANKRD18DP ZNF611 ANKRD30BP2 CCDC144NL RP3-454G6.2 AC005281.1 ZNF788P AC007875.2
USP49 ANKRD20A3P CPHL1P LRCH3 RP5-1173I20.1 ZNF675 KIAA2012 GRM3 ST3GAL2 SLITRK5 SLC16A10 ZNF382 PAQR7 RP11-308D16.2 MYO1H CDC50CP ADRA1A ANKRD20A19P AKR1C8 PDE11A SSPOP ZNF705EP DPPA2P4 CTD-2554C21.2 TEX9
RP11-515E23.1 GRIN2A PABPC1L2A AC008132.13 TIMM23B ACSM5P1 ATP5F1AP10 LINC01347 ADAMTS7P4 SVOP RP3-449O17.1 ZNF345 CSPG4P12 SRGAP1 OFD1P6Y LINC00674 SSTR2 RP4-809F18.1 PKD1L3 RRN3P1 WTIP FAM153B TRIM56 RP11-340E6.1 FAM86B3P
RP11-455G16.1 FAM182B AF001550.9 TTC34 CYP2G1P ERCC4 JRK HAPSTR1 GALNT16 RP11-453N18.1 ZNF483 SMIM8 ERICH6 CTD-2285G11.1 SKINT1L EPB41L4A SBF2 RRN3P3 ADAM20P1 PZP2P CTXND1 SZT2 STRC RP11-353N4.5 SCIMP
HYDIN FAM153CP KIAA1614 SLC13A4 C1QTNF9 MRPS31P5 MOCS3 ZNF548 PUS7L TTBK2 TMEM191C KCTD16 ACSL6 BRD3OS CA14 EIF4ENIF1 ABCA9 ZNF583 ZNF761 SCART1 GXYLT1P4 CNIH3 ZNF333 YIPF4 EYS
FAM186A ZNF101 TTC7B SRGAP2C RP11-260N14.1 ZNF839 PGBD4 PDE4DIP DNAL1 SCG3 ACSM4 RP1-283E3.4 MTO1 LRRC37A RP11-58E21.1 SLC22A25 FPGT-TNNI3K ABRAXAS1 AC016712.1 ATP8A2P1 RP11-795F19.5 BMS1P2 ZSCAN30 SPDYE5 UBE2Q2P2
PKD1L2 FAM47E KLRD1 GNRHR ZNF626 ENPP7P8 CYP4F8 LRP2BP METTL6 ZNF404 MACROD2 RYR3 FBXO24 FGF13 UNC80 NXPE3 GALR1 SEC22B TSPAN10 CACNB4 TNR BMS1P4 NYAP2 FAM241A RSKR
